microRNA set: C16orf87
Species: Homo sapiens
Database: miEAA, miRTarBase mature

microRNAs (28):
- hsa-miR-6715b-5p
- hsa-miR-6834-5p
- hsa-miR-9500
- hsa-miR-6130
- hsa-miR-6884-5p
- hsa-miR-513a-3p
- hsa-miR-4269
- hsa-miR-485-5p
- hsa-miR-2278
- hsa-miR-526b-5p
- hsa-miR-6754-5p
- hsa-miR-4299
- hsa-miR-138-5p
- hsa-miR-513c-3p
- hsa-miR-7855-5p
- hsa-miR-6875-5p
- hsa-miR-3606-3p
- hsa-miR-6127
- hsa-miR-100-3p
- hsa-miR-4510
- hsa-miR-5692a
- hsa-miR-6133
- hsa-miR-3126-5p
- hsa-miR-593-5p
- hsa-miR-590-3p
- hsa-miR-4710
- hsa-miR-6129
- hsa-miR-767-5p
